# periventricular stratum of the VAP

Organism: Mus musculus (genes given as human orthologs)
Source: Harmonizome dataset Allen Brain Atlas Adult Mouse Brain Tissue Gene Expression Profiles
Set type: tissue
Association: gene-tissue associations by differential expression of gene across tissues
Measurement: gene expression by in situ hybridization

High expression (357):
ACP3, GMEB1, LYPD1, CATSPERB, HGF, LRRIQ1, LOC728637, ZNF830, PRPF39, TFDP1, POLE2, ACSS3, CBY3, TMEM247, OCRL, THBS3, CPNE2, FAM76A, LHX2, ILF2, TEX10, ZXDC, ZNF777, SLC35A4, SHISA4,
FAM241B, MAEL, LRRN4CL, LMAN2L, MALSU1, A1CF, GPRASP1, PPP1R15B, SLC9A4, AP5M1, RNF138, ORMDL2, GRHL1, INSIG2, PCDH19, EGLN2, GMPR2, UBIAD1, COL23A1, FBF1, WARS2, SLC17A4, RAPGEF4, XPO7, HIPK4,
CAV2, OR11H6, MOXD1, KCTD6, ZNF697, ZC3H18, IFT56, AMBRA1, LDAF1, SSR3, KICS2, NUDT14, FEM1A, TRPM8, FBXL6, ZNF316, CLBA1, UGT2B10, SUGCT, RAD18, TTC28, STKLD1, ODAD3, HDAC1, COX6B2,
CDPF1, HINFP, UBE2Q1, AK5, MAPK8IP2, SERTM1, CD19, MPDZ, MAMSTR, SLC39A1, MYOG, DENND4A, IFT38, ACVR2A, LIMA1, EIF4EBP2, LUZP2, PTX3, PCIF1, PEA15, NR2F1, SMPD4, BRPF3, CALML4, RASGEF1A,
IHO1, TBX20, EFS, EFNA3, ZDHHC7, LRRN2, SHTN1, CCDC148, USP42, SMOC1, FANCG, HOXD4, SIGLEC10, RXRG, CD6, PRX, MMADHC, MXD4, RARG, ANKRD26, RAB27A, FSD2, FLOT1, GDF5, GLOD4,
WDR13, SPTBN1, TBC1D12, THRB, GPR162, LSM14B, ARL8B, CD68, SLX4, URB1, BCDIN3D, L3MBTL3, PKN1, KCTD4, CNIH3, SLC22A1, GMIP, ANKZF1, GRP, RAB43, GPS2, LLGL2, SLC22A14, TSPAN33, SGCE,
ELK1, ZBTB10, FER, POGLUT2, NDEL1, CASP3, E2F3, ENTREP2, PTH2R, STOM, CHCHD6, BKGD, C11orf65, ELFN2, KCTD14, HSH2D, TOMM6, COPS8, PADI3, ZNF280B, USP46, POC1A, NOP16, MAPK7, WRAP53,
MPHOSPH6, TBC1D19, KCNMB3, BTLA, C9orf78, INTS13, FBXO6, ARGLU1, SLC30A4, KLHL41, SLC30A3, PRSS38, ROM1, MACC1, L2HGDH, FAT1, SLC9A2, PPAN, STK38, NKPD1, TMEM237, KLC3, CHL1, TXNDC15, AMZ2,
SORBS2, GSTK1, LARS1, SDK1, PROZ, AMPH, SYN2, POLA2, XKR4, ACTG1, TWSG1, PPP1R12A, EFL1, CSRNP2, NPPC, MACIR, COMMD4, ROR1, SCEL, FZD3, PIK3R5, NFU1, TCEAL5, ASCC2, SPEM1,
PHF14, ZNF236, TOP2B, LYPLA2, ATOH8, NEO1, CPD, PRELID3B, MINDY2, YPEL3, NLE1, CPNE6, MYH11, ARFGAP3, CYP8B1, FIBCD1, E2F7, FOXN4, HEPH, PDZD11, FBXL21P, SLC1A1, CETN2, RPL22, ALAS1,
FOXO1, TAOK1, HOXB3, TBCD, TCTN2, PDE11A, LTBP4, NKAIN2, CREB3L4, DUS4L, POMK, FAM149B1, FKBP8, ASTN1, ANKFN1, MORC2, SBDS, SPINK8, TMEM231, PRR15, NLRP2, CDK7, ATAD2B, RASAL1, GINS3,
PRKAG2, USP10, TPPP2, EFTUD2, YIPF5, APOB, IFT22, CARM1, GAPDHS, PSPH, PRKCI, F7, AUP1, BRINP3, DDX54, RNF2, DDHD2, PLXND1, MZB1, CPT1C, LIMD2, HNRNPC, PIBF1, CACNB1, TNNI3K,
LRRC66, ERLEC1, UIMC1, ERCC4, CABLES1, PXDN, MICAL1, SH3GL2, IRF2BP1, EXOC7, TBCCD1, ZNF226, YME1L1, DKK1, JPH4, APEX2, TAF11, FERRY3, PBX2, SAMD12, FGR, THRA, KRI1, FGA, SYCE3,
BTAF1, CHST1, CAMK1D, ITM2C, XRCC6, CHST4, TMEFF2, ESM1, NAT14, PRRC2B, RCOR1, ACTR6, PFKP, CHEK2, LPCAT3, DIO3, YAP1, ARHGEF5, APBB1IP, OTOF, ENDOV, BCL2L2, SLC41A2, HIC1, OGA,
THOC1, RNF121, FGF2, MAP2K1, LRRC32, HAUS8, TCEAL9

Low expression (538):
PEX7, GAREM2, CYTH4, LDLRAD3, PLCXD2, PGGHG, MARVELD3, OR7A17, ADAM11, TNNT1, ZNF182, KCNK15, SIM1, FASTKD3, STK24, LIPF, MRGPRG, DCK, PIDD1, SMC6, HAS2, DNAH8, RIIAD1, TMEM190, KNTC1,
CASQ2, PLD1, DENND4B, ENPEP, PLEKHG1, TTF2, ICMT, ERMP1, ASB10, UFSP2, HOXB2, NTN4, CD3G, RAB44, SERPINB7, NUDT4, ERN1, SCGN, FBXO3, G6PD, WDR41, GBE1, RNF13, AUH, GRIP2,
MYL9, PCDHB8, TRMU, HCN4, SLC38A2, MTUS2, ENDOG, BEST1, LBX1, EEF1AKMT2, NIPSNAP2, NDUFAF8, CLPB, KLK6, EDN1, TRIM6-TRIM34, RTTN, ZFHX4, NSMAF, LY6G5C, RIPPLY2, TAOK2, FXYD4, PACSIN3, TSHB,
PTAR1, CDR2L, SGO2, TMEM41B, KYAT1, EN1, OXA1L, PSMB1, ITFG2, PHACTR4, PTCHD4, NR1H2, PSMB6, APLN, CBLIF, NOL7, FKBP11, DENND5B, DMP1, FGF18, KBTBD3, INSL6, ADGRF4, TMC7, SHCBP1,
TENT5D, LNPEP, KCNJ8, FAM221B, LRCOL1, CLEC5A, SLC25A34, MYO10, RECQL5, TTBK2, PMP22, PLP2, IL4I1, INCENP, EPB41L3, INPP5A, CXCL3, B3GAT3, DKK4, SEC24C, CAPN2, LCTL, ELOVL6, TIFA, PSMD1,
PHF7, CPEB2, CDH20, GEMIN7, LAMA3, ADSS1, ZSWIM9, HHATL, SNX19, COASY, ZBTB7A, PIK3CA, SEMA7A, B4GALT5, WNK1, LOC102723899, HIVEP1, OR8I2, PIGH, PIP4P2, CD248, CDH12, CLIC4, GSR, ODF4,
ACYP2, REG3A, SCAMP1, CHRNA9, TSC22D3, SLC39A14, NINJ2, ERI1, PIP5KL1, ASB1, SRXN1, ACP6, ENPP6, NDUFAB1, COX5A, TMEM121, STRN3, ALPI, MAP4K2, INTS12, DLST, RTL8C, SBK3, SULT6B1, WBP1,
CST8, FAM170B, PLA2G2E, THEM5, LCP2, ITGA3, COX7B, TAF4B, SLA2, AHNAK, NT5C3A, PTGDS, NBAS, GP2, LOC101928991, HAAO, CLCN7, CTSV, TMX3, TMEM250, LPAR1, OR5AR1, KCNH6, KLHL25, SLC35E2B,
PACSIN2, KAT5, MSANTD3, C6orf136, PSENEN, SERPINF1, ERMARD, ABCA2, DDX47, TYSND1, DHDDS, KCNH2, LEPROTL1, SELENOI, CNTN2, CCDC92, SMU1, ACSL3, HCN3, STK33, OR6K2, NEURL2, SOX15, MUM1, COLEC11,
SIAH1, PRPS1L1, DNMT3B, LRRC14B, BCAS3, DIP2B, TCIRG1, TPGS1, DNAAF9, ATP5MJ, ASPNAT, LGI3, GRAMD2B, NXPE4, QDPR, OR52I2, MYF5, SIPA1L2, PKN3, DEPTOR, TAF9B, ZNF251, ZNF687, PRSS58, MCC,
KLHL1, TLN1, PADI2, TMEM192, MMEL1, ZFP30, PAIP2B, PTGER1, RAB31, TOM1L2, PAX2, NXPH4, PHB2, RPE65, IL5, CASP9, OR10Q1, MGST2, PSEN2, COXFA4L2, OR1L6, CAVIN1, VSX2, AVL9, PHETA2,
UBE2E2, CLASP2, FADS6, CYP2R1, SLC39A2, IMPDH1, HMGXB4, SCRN2, CORO6, SYT3, CYP27A1, PCDHGA2, DNAJC5B, SLC9B2, GADD45B, OPALIN, PSMB9, COL11A2, CTHRC1, AKAP12, MYO1D, MICB, RAB5C, ANKRD34B, KRT81,
DCUN1D5, BEAN1, FNDC5, ZCRB1, PI4K2A, OR52B4, NDUFB5, DNAJC5G, FLT3, SCARB2, RFT1, CCDC184, APOL6, CDKN1B, SCAF11, ACER3, EPS15, ACOT4, RIC3, SNRPD1, HAPLN4, ADGRF5, CCNDBP1, DGAT1, CCL1,
PDCD6IP, ZC4H2, HJV, ZDHHC22, NEFH, SCRT2, KIF13A, NKIRAS1, DMBX1, DUSP10, MAPT, NLRP3, CHRDL1, MUL1, CHCHD1, PRKCA, SSUH2, SMARCD2, SYNGR4, SPATA3, ARMCX6, SPESP1, ARHGEF10L, FRYL, HCN2,
TMEM132C, FA2H, SYT2, PCGF2, FBXW8, CHTF18, KIF5A, PKHD1L1, ANXA5, GPR75, PSAT1, AMPD1, HAPLN2, GOLPH3, ADAMTSL3, CLDN11, CHCHD10, LINGO4, GPR141, BCL2L1, PEX13, SLC26A1, RASSF4, KCNK4, ITPR3,
UNC13D, KCND1, ABCC10, ALDH5A1, MAP3K8, CDH1, ITGB1, AGAP1, TADA2B, KLF2, FAM114A2, TMCO1, PCDHB12, TMEM126B, SLCO1B3, TPCN2, TCHP, RWDD4, TUBAL3, ELOVL1, ITGA8, SHROOM4, PHIP, ZSWIM2, RPGRIP1L,
CLUH, SNX32, FBXO33, CXCL6, RIPK2, SESTD1, LY6G6C, IGF2R, METRN, NFIA, MMP1, PLIN4, COPG2, PLAU, GOLGA4, GIMAP1-GIMAP5, NPHS1, BCL6, ZNF296, SNRPD3, ADARB1, GJC3, KCNIP1, FABP1, UCK1,
ARHGEF10, CCP110, RNF152, MMGT1, KIRREL2, SLC25A33, RND2, GGACT, CTNNA3, ARHGAP12, SLC39A13, MISO1, FCHSD1, ACVRL1, HAO1, SMC1A, TSPAN8, NKRF, ZNF398, MC3R, KLHL9, CDNF, TMEM65, LIN54, USP43,
MIER1, FILIP1L, ZCCHC17, APEH, PDE12, OSBPL7, SEC24A, HDAC5, UCK2, HES3, IL15RA, CLCA4, ETFA, ELOVL4, TADA3, ACAD9, NOVA1, ITM2A, CYB5D1, UPK3BL1, CCDC120, GULP1, INO80C, ACTR5, PTGFR,
SYT15, KLHL7, MS4A3, BICRA, UBASH3A, PAPSS1, BMX, CHGB, PNN, ALDH1A2, TANGO6, TJAP1, HDAC8, LYZL4, ING1, FCHSD2, TMEM106A, PIR, ZIC5, DPT, ZMYM4, GRID2IP, ADAMTSL4, GFER, ZNF32,
SHE, CHCHD3, DECR1, TRIM32, LRRC71, AFAP1, PLOD1, BCAT1, AMIGO1, RIT2, NFASC, USP50, TMTC4, EOMES, ESYT1, PKNOX1, SSC4D, LLPH, ADAMTS7, NOG, CBX8, TSPAN17, HOXA5, UROD, CADPS,
PRDX1, PLCL1, PPA1, KCNAB3, NPC1, FRMD4B, SPTSSB, FNIP2, SLC8B1, GOLGB1, NEU2, VAMP1, FBXO32
